Organism: Mus musculus
Source: miEAA, KEGG mature

microRNAs (192):
mmu-let-7b-5p mmu-miR-101a-3p mmu-miR-101b-3p mmu-miR-101c mmu-miR-103-3p mmu-miR-105 mmu-miR-106b-5p mmu-miR-107-3p mmu-miR-10a-3p mmu-miR-1187 mmu-miR-1190 mmu-miR-1192 mmu-miR-1195 mmu-miR-1198-5p mmu-miR-1199-5p mmu-miR-122-5p mmu-miR-124-3p mmu-miR-1264-3p mmu-miR-126a-5p mmu-miR-129-1-3p mmu-miR-129-2-3p mmu-miR-129-5p mmu-miR-133a-3p mmu-miR-134-5p mmu-miR-136-5p
mmu-miR-139-5p mmu-miR-141-3p mmu-miR-142a-3p mmu-miR-143-3p mmu-miR-144-3p mmu-miR-145a-5p mmu-miR-146a-5p mmu-miR-149-5p mmu-miR-150-5p mmu-miR-155-5p mmu-miR-15a-5p mmu-miR-15b-5p mmu-miR-16-5p mmu-miR-17-5p mmu-miR-181a-5p mmu-miR-181b-5p mmu-miR-181c-5p mmu-miR-181d-5p mmu-miR-182-5p mmu-miR-185-5p mmu-miR-187-3p mmu-miR-188-5p mmu-miR-1896 mmu-miR-1898 mmu-miR-1906
mmu-miR-1907 mmu-miR-1912-3p mmu-miR-1927 mmu-miR-1941-3p mmu-miR-1949 mmu-miR-195a-5p mmu-miR-1964-5p mmu-miR-1968-5p mmu-miR-1971 mmu-miR-1981-5p mmu-miR-199a-3p mmu-miR-19b-3p mmu-miR-1a-3p mmu-miR-1b-5p mmu-miR-200b-3p mmu-miR-200c-3p mmu-miR-206-3p mmu-miR-207 mmu-miR-20a-5p mmu-miR-21a-5p mmu-miR-223-3p mmu-miR-224-5p mmu-miR-24-3p mmu-miR-26a-5p mmu-miR-26b-5p
mmu-miR-27a-3p mmu-miR-27a-5p mmu-miR-27b-3p mmu-miR-291b-3p mmu-miR-297a-5p mmu-miR-297b-5p mmu-miR-297c-5p mmu-miR-298-5p mmu-miR-301b-3p mmu-miR-3057-3p mmu-miR-3064-5p mmu-miR-3065-5p mmu-miR-3085-3p mmu-miR-3087-3p mmu-miR-3089-5p mmu-miR-3097-3p mmu-miR-3098-3p mmu-miR-30e-5p mmu-miR-3102-5p mmu-miR-3110-5p mmu-miR-322-5p mmu-miR-323-5p mmu-miR-324-3p mmu-miR-329-3p mmu-miR-335-3p
mmu-miR-335-5p mmu-miR-340-5p mmu-miR-342-3p mmu-miR-345-5p mmu-miR-346-5p mmu-miR-3473a mmu-miR-3473c mmu-miR-3475-3p mmu-miR-34a-5p mmu-miR-34b-5p mmu-miR-34c-5p mmu-miR-350-3p mmu-miR-3572-3p mmu-miR-362-3p mmu-miR-362-5p mmu-miR-363-5p mmu-miR-370-3p mmu-miR-374c-5p mmu-miR-377-3p mmu-miR-380-3p mmu-miR-3960 mmu-miR-3971 mmu-miR-423-3p mmu-miR-425-5p mmu-miR-449a-5p
mmu-miR-449b mmu-miR-449c-5p mmu-miR-451a mmu-miR-466a-5p mmu-miR-466b-3p mmu-miR-466c-3p mmu-miR-466d-5p mmu-miR-466e-5p mmu-miR-466f-3p mmu-miR-466g mmu-miR-466i-3p mmu-miR-466i-5p mmu-miR-466k mmu-miR-466l-5p mmu-miR-466m-3p mmu-miR-466o-3p mmu-miR-466p-3p mmu-miR-466p-5p mmu-miR-466q mmu-miR-467f mmu-miR-489-3p mmu-miR-495-3p mmu-miR-497a-5p mmu-miR-503-5p mmu-miR-5101
mmu-miR-511-3p mmu-miR-5125 mmu-miR-541-5p mmu-miR-543-3p mmu-miR-546 mmu-miR-568 mmu-miR-592-5p mmu-miR-666-3p mmu-miR-667-3p mmu-miR-669a-3-3p mmu-miR-669a-3p mmu-miR-669b-5p mmu-miR-669c-3p mmu-miR-669f-3p mmu-miR-669g mmu-miR-669n mmu-miR-669o-3p mmu-miR-673-5p mmu-miR-677-5p mmu-miR-683 mmu-miR-690 mmu-miR-692 mmu-miR-696 mmu-miR-697 mmu-miR-709
mmu-miR-712-5p mmu-miR-717 mmu-miR-758-3p mmu-miR-764-3p mmu-miR-7a-5p mmu-miR-7b-5p mmu-miR-873a-5p mmu-miR-875-5p mmu-miR-878-3p mmu-miR-882 mmu-miR-883a-3p mmu-miR-883a-5p mmu-miR-883b-3p mmu-miR-9-5p mmu-miR-935 mmu-miR-96-5p mmu-miR-99b-5p

microRNA set: Thermogenesis
